Compound: D[Val4]AVP
Species: Homo sapiens
Database: Probes & Drugs

Targets (4):
- AVPR2 (arginine vasopressin receptor 2): biochemical pActivity 9.52; cellular pActivity 8.92
- AVPR1A (arginine vasopressin receptor 1A): biochemical pActivity 7.22; cellular pActivity 7.94
- AVPR1B (arginine vasopressin receptor 1B): cellular pActivity 9.54
- OXTR (oxytocin receptor): cellular pActivity 6.87
